# GABAergic neuron differentiation

Organism: Macaca mulatta
Source: Gene Ontology annotations
Aspect: biological process
Evidence codes: IEA electronic annotation

The process in which a neuroblast acquires the specialized structural and functional features of a GABAergic neuron.

Genes annotated directly (1):
- INHBA (inhibin subunit beta A): involved in, IEA

Further genes annotated to more specific terms (4):
ASCL1 FAIM2 FOXP2 SHANK3

Identifier: GO:0097154
Parent terms: is a neuron differentiation
Child terms with annotated genes: cerebellar Purkinje cell differentiation (2); striatal medium spiny neuron differentiation (2); cerebral cortex GABAergic interneuron differentiation (1)
